Organism: Saccharomyces cerevisiae S288C
Source: Gene Ontology annotations
Aspect: biological process
Evidence codes: IEA electronic annotation; IGI genetic interaction

Genes annotated directly (2):
- SSO1 (syntaxin): involved in, IGI with SSO2 PMID:40291949; IEA
- SSO2 (syntaxin): involved in, IGI with SSO1 PMID:40291949; IEA

GO term: maintenance of protein location in plasma membrane
Any process in which a protein is maintained in a specific location in the plasma membrane, and is prevented from moving elsewhere.
Identifier: GO:0072660
Parent terms: is a maintenance of protein location in membrane; part of protein localization to plasma membrane
